Disease: split hand-foot malformation 6
Species: Homo sapiens
Database: Alliance of Genome Resources disease annotations
Description: A split-hand/foot malformation that has material basis in homozygous mutation in the WNT10B gene on chromosome 12q13.
Identifier: DOID:0090026
Synonyms: Ectrodactyly, Autosomal Recessive; SHFM6
Parent terms: is a autosomal recessive disease; is a split hand-foot malformation
Evidence codes: IAGP association of genotype and phenotype

Associated genes (1):
- WNT10B (Wnt family member 10B): implicated, IAGP
